Organism: Sus scrofa
Source: Gene Ontology annotations
Aspect: biological process
Evidence codes: IBA biological aspect of ancestor; IEA electronic annotation

Genes annotated directly (2):
- EFHC2 (EF-hand domain containing 2): involved in, IBA
- LRP4 (LDL receptor related protein 4): involved in, IEA

GO term: synaptic assembly at neuromuscular junction
The assembly of a synapse at a neuromuscular junction.
Identifier: GO:0051124
Parent terms: is a synapse assembly; is a neuromuscular junction development; is a developmental growth
